sporulation efficiency: decreased (part 2 of 2)
Saccharomyces cerevisiae S288C, Saccharomyces Genome Database phenotype annotations

The percentage of diploid cells in a population that undergo meiosis and form spores under sporulation-inducing conditions.

Genes whose perturbation gives this phenotype, continued:
- SFK1: null, homozygous diploid, systematic mutation set PMID:14752166
- COX17: null, homozygous diploid, systematic mutation set PMID:12432101; null, homozygous diploid, systematic mutation set PMID:14752166
- MSH1: null, homozygous diploid, systematic mutation set PMID:14752166
- LIP5: null, homozygous diploid, systematic mutation set PMID:12432101
- ULS1: null, homozygous diploid, systematic mutation set PMID:12432101
- SPO14: null, homozygous diploid, systematic mutation set PMID:12432101
- SDH5: null, classical genetics PMID:12432101; null, homozygous diploid, systematic mutation set PMID:12432101; null, homozygous diploid, systematic mutation set PMID:14752166
- UBP8: null, homozygous diploid, systematic mutation set PMID:12432101
- SRB8: null, homozygous diploid, systematic mutation set PMID:12432101
- GIP3: null, homozygous diploid, systematic mutation set PMID:12432101
- MPC54: null, homozygous diploid, systematic mutation set PMID:12432101; null, homozygous diploid, systematic mutation set PMID:14752166
- MUD2: null, homozygous diploid, systematic mutation set PMID:12432101
- RAD57: null, classical genetics, reduced temperature (23°C) PMID:7651402
- WHI5: null, homozygous diploid, systematic mutation set PMID:12432101
- HAP2: null, homozygous diploid, systematic mutation set PMID:12432101
- DIT2: null, homozygous diploid, systematic mutation set PMID:12432101
- GPA1: null, homozygous diploid, systematic mutation set PMID:12432101
- WHI3: null, homozygous diploid, systematic mutation set PMID:12432101; null, classical genetics PMID:11691832; null, homozygous diploid, systematic mutation set PMID:14752166
- PLB2: null, homozygous diploid, systematic mutation set PMID:14752166
- IRE1: null, homozygous diploid, sporulation efficiency reduced; 10-20% of precursor cells sporulate compared to ~90% of wt cells PMID:42622602; reduction of function, homozygous diploid, sporulation efficiency reduced in a mutant unable to bind misfolded peptides in the ER; 10-15% of pr PMID:42622602
- YJL007C: null, homozygous diploid, systematic mutation set PMID:12432101
- HPM1: null, homozygous diploid, systematic mutation set PMID:12432101
- LSG1: null, homozygous diploid PMID:10669874
- RPN10: null, homozygous diploid, systematic mutation set PMID:12432101
- MLS1: null, homozygous diploid, systematic mutation set PMID:12432101
- YCS4 (condensin subunit YCS4): conditional, homozygous diploid, competitive growth, elevated temperature (34°C), 5% sporulation PMID:14662740
- MDH2: null, homozygous diploid, systematic mutation set PMID:12432101
- SPO75 (Spo75p): null, homozygous diploid, systematic mutation set PMID:12432101; null, homozygous diploid, systematic mutation set PMID:14752166
- MATALPHA2: reduction of function, classical genetics PMID:397913
- GID7: null, homozygous diploid, systematic mutation set PMID:12432101
- STP22: null, homozygous diploid, systematic mutation set PMID:12432101
- SDH1 (succinate dehydrogenase flavoprotein subunit SDH1): null, homozygous diploid, systematic mutation set PMID:12432101; null, classical genetics PMID:29301906
- PFK26 (6-phosphofructo-2-kinase): null, homozygous diploid, systematic mutation set PMID:12432101
- MND2: null, homozygous diploid, systematic mutation set PMID:12432101; null, homozygous diploid, systematic mutation set PMID:14752166
- CSF1: null, homozygous diploid, systematic mutation set PMID:14752166
- SSN8: null, homozygous diploid, systematic mutation set PMID:12432101
- DMC1: null, homozygous diploid, systematic mutation set PMID:14752166
- PFK2 (6-phosphofructokinase subunit beta): null, homozygous diploid, systematic mutation set PMID:14752166
- HMT1: null, homozygous diploid, systematic mutation set PMID:14752166
- FMS1 (polyamine oxidase): null, homozygous diploid, systematic mutation set PMID:14752166
- MTF2: null, homozygous diploid, systematic mutation set PMID:14752166
- PEP12 (SNAP receptor PEP12): null, homozygous diploid, systematic mutation set PMID:12432101
- PAP2: null, homozygous diploid PMID:10514570
- CLU1: null, homozygous diploid, systematic mutation set PMID:14752166
- GSP2: null, homozygous diploid, systematic mutation set PMID:14752166
- NUP133: null, classical genetics PMID:9822591
- SAE3: null, homozygous diploid, systematic mutation set PMID:12432101; null, homozygous diploid, systematic mutation set PMID:14752166
- PBP1: null, homozygous diploid, systematic mutation set PMID:14752166
- MRPS16: null, classical genetics PMID:12432101; null, homozygous diploid, systematic mutation set PMID:12432101
- NUP84: null, classical genetics PMID:9822591
- MET13: null, homozygous diploid, systematic mutation set PMID:14752166
- SRL4: null, homozygous diploid, systematic mutation set PMID:12432101
- CNM67: null, homozygous diploid, systematic mutation set PMID:14752166
- ARD1: null, homozygous diploid, systematic mutation set PMID:12432101
- ATG22: reduction of function, homozygous diploid PMID:11058089
- DIT1: null, homozygous diploid, systematic mutation set PMID:12432101
- PEX25 (Pex25p): null, homozygous diploid, systematic mutation set PMID:14752166
- VPS36: null, homozygous diploid, systematic mutation set PMID:12432101
- CYT2: null, homozygous diploid, systematic mutation set PMID:12432101
- CTS2: null, homozygous diploid, systematic mutation set PMID:14752166
- SPO71: null, homozygous diploid, systematic mutation set PMID:12432101; null, homozygous diploid, systematic mutation set PMID:14752166
- PRS3: null, homozygous diploid, systematic mutation set PMID:12432101
- HOP2: null, homozygous diploid, systematic mutation set PMID:12432101
- FMP46: null, homozygous diploid, systematic mutation set PMID:14752166
- FBP1: null, homozygous diploid, systematic mutation set PMID:12432101; null, homozygous diploid, systematic mutation set PMID:14752166
- SIR2: null, homozygous diploid, decreased sporulation efficiency of aged cells PMID:19531355
- IES5: null, homozygous diploid, systematic mutation set PMID:12432101
- ICT1: null, homozygous diploid, systematic mutation set PMID:14752166
- YBL012C: null, homozygous diploid, systematic mutation set PMID:14752166
- YDR230W: null, homozygous diploid, systematic mutation set PMID:12432101
- SMA2: null, classical genetics PMID:12432101; null, homozygous diploid, systematic mutation set PMID:12432101; null, homozygous diploid, systematic mutation set PMID:14752166
- IGO2: null, homozygous diploid, systematic mutation set PMID:12432101
- YPR053C: null, homozygous diploid, systematic mutation set PMID:14752166
- YGR226C: null, homozygous diploid, systematic mutation set PMID:14752166
- ATG5: null, homozygous diploid, systematic mutation set PMID:12432101; null, homozygous diploid, systematic mutation set PMID:14752166
- CBP2: null, homozygous diploid, systematic mutation set PMID:12432101; null, homozygous diploid, systematic mutation set PMID:14752166
- GIP1: null, homozygous diploid, systematic mutation set PMID:12432101; null, homozygous diploid, systematic mutation set PMID:14752166
- RPL34B: null, homozygous diploid, systematic mutation set PMID:12432101
- UME6: null, homozygous diploid, systematic mutation set PMID:12432101
- RIM13: unspecified, homozygous diploid PMID:8417990; null, homozygous diploid, systematic mutation set PMID:12432101
- VAM6: null, homozygous diploid, systematic mutation set PMID:12432101
- LDB16: null, homozygous diploid, systematic mutation set PMID:12432101
- FAB1: null, homozygous diploid, systematic mutation set PMID:14752166
- LSC2: null, homozygous diploid, systematic mutation set PMID:12432101
- SPO11: conditional, classical genetics, reduced temperature (20°C) PMID:4552504
- DEF1: null, homozygous diploid, systematic mutation set PMID:14752166
- RDH54: null, homozygous diploid, systematic mutation set PMID:14752166
- LEO1 (Paf1-complex subunit LEO1): null, homozygous diploid, systematic mutation set PMID:12432101
- THP2: null, homozygous diploid, systematic mutation set PMID:14752166
- RAS2: activation, heterozygous diploid, 18.8% sporulated compared to 42.1% in wt PMID:9524122; activation, heterozygous diploid, 500-fold or greater reduction in sporulation efficiency; diploids arrest in the unbudded state PMID:6327067; activation, homozygous diploid, sporulation proficiency is reduced in both the absence and presence of wt RAS2; quantitative differe PMID:8247549
- COX12: null, homozygous diploid, systematic mutation set PMID:12432101; null, classical genetics PMID:29301906
- SSN2: null, homozygous diploid, systematic mutation set PMID:12432101
- GCN5: null, homozygous diploid, systematic mutation set PMID:12432101
- GON7: null, homozygous diploid, systematic mutation set PMID:14752166
- ACS1: null, homozygous diploid, systematic mutation set PMID:12432101; null, homozygous diploid, systematic mutation set PMID:14752166
- MCM2 (MCM DNA helicase complex subunit MCM2): null, heterozygous diploid, ~90% reduction in sporulation efficiency PMID:37907194
- HAP4: null, homozygous diploid, systematic mutation set PMID:12432101
- ATG8: null, homozygous diploid, systematic mutation set PMID:12432101; null, homozygous diploid, systematic mutation set PMID:14752166
- SMC2: conditional, homozygous diploid, elevated temperature (34°C), 9% sporulation PMID:14662740
- AMA1 (Ama1p): null, homozygous diploid, systematic mutation set PMID:12432101; null, homozygous diploid, systematic mutation set PMID:14752166
- ATG18: null, homozygous diploid, systematic mutation set PMID:12432101; null, homozygous diploid, systematic mutation set PMID:14752166
- AIM36: null, homozygous diploid, systematic mutation set PMID:14752166
- SSO1: null, homozygous diploid, systematic mutation set PMID:12432101; null, homozygous diploid, systematic mutation set PMID:14752166; null, classical genetics PMID:19064671; 1 more
- FAT1: null, homozygous diploid, systematic mutation set PMID:12432101
- QCR7: null, homozygous diploid, systematic mutation set PMID:14752166
- MLH1: null, classical genetics PMID:8264608
- PCK1 (phosphoenolpyruvate carboxykinase PCK1): null, homozygous diploid, systematic mutation set PMID:12432101; null, homozygous diploid, systematic mutation set PMID:14752166
- ATP10: null, classical genetics PMID:29301906
- PRM5: null, homozygous diploid, systematic mutation set PMID:12432101
- RPC40: null, homozygous diploid, systematic mutation set PMID:14752166
- REC8 (Rec8p): null, homozygous diploid, systematic mutation set PMID:12432101; null, homozygous diploid, systematic mutation set PMID:14752166
- STB3: null, homozygous diploid, systematic mutation set PMID:12432101
- RIP1: null, homozygous diploid, systematic mutation set PMID:12432101
- PLB1: null, homozygous diploid, systematic mutation set PMID:14752166
- MSS51: null, homozygous diploid, systematic mutation set PMID:12432101; null, homozygous diploid, systematic mutation set PMID:14752166
- YCG1 (condensin subunit YCG1): conditional, homozygous diploid, elevated temperature (34°C), 1% sporulation PMID:14662740
- TRM9: null, homozygous diploid, systematic mutation set PMID:14752166
- YDL041W: null, homozygous diploid, systematic mutation set PMID:12432101
- HOP1: null, homozygous diploid, systematic mutation set PMID:14752166
- VPS3: null, homozygous diploid, systematic mutation set PMID:12432101
- YDL114W (short-chain dehydrogenase/reductase): null, homozygous diploid, systematic mutation set PMID:12432101
- YLR269C: null, homozygous diploid, systematic mutation set PMID:12432101
- UFD2: null, homozygous diploid, systematic mutation set PMID:12432101
- BUD22: null, homozygous diploid, systematic mutation set PMID:14752166
- SIN3: null, homozygous diploid, systematic mutation set PMID:12432101
- PHO2: null, homozygous diploid, pronounced sporulation deficiency PMID:8099891
- TOS1: null, homozygous diploid, systematic mutation set PMID:12432101
- YNL194C: null, classical genetics, 25% reduction relative to wild type PMID:11784867
- ATP5: null, classical genetics PMID:29301906
- CCZ1: null, homozygous diploid, systematic mutation set PMID:12432101
- NMD2: null, homozygous diploid, systematic mutation set PMID:14752166
- KAP120: null, homozygous diploid, systematic mutation set PMID:14752166
- YPK9: null, homozygous diploid, systematic mutation set PMID:12432101
- SWI4 (SBF complex DNA-binding subunit SWI4): null, homozygous diploid, systematic mutation set PMID:12432101
- SWD1 (COMPASS subunit protein SWD1): null, homozygous diploid, systematic mutation set PMID:12432101
- ADY3: null, homozygous diploid PMID:11973299
- MUM3: null, classical genetics PMID:12432101; null, homozygous diploid, systematic mutation set PMID:12432101
- YPF1: null, homozygous diploid, systematic mutation set PMID:14752166
- YSW1: null, classical genetics, many asci have 2 or 3 spores PMID:19465564
- SHE9: null, homozygous diploid, systematic mutation set PMID:12432101
- MRPL23: null, homozygous diploid, systematic mutation set PMID:14752166
- CAF20: null, homozygous diploid, systematic mutation set PMID:12432101
- SEM1: null, homozygous diploid, systematic mutation set PMID:12432101
- YPT7: null, homozygous diploid, systematic mutation set PMID:12432101
- COR1: null, classical genetics PMID:29301906
- GID8: null, homozygous diploid, systematic mutation set PMID:12432101
- SMK1: null, homozygous diploid, systematic mutation set PMID:12432101; null, homozygous diploid, systematic mutation set PMID:14752166; conditional, homozygous diploid, reduction in efficiency of spore formation in cells that had completed MII after treatment with 10 μ PMID:36063999
- PTC5: null, homozygous diploid, systematic mutation set PMID:14752166
- YVH1: null, homozygous diploid PMID:8896280
- UBA3: null, homozygous diploid, systematic mutation set PMID:12432101
- RAD33: null, homozygous diploid, systematic mutation set PMID:14752166
- SPO1: conditional, classical genetics, reduced temperature (20°C) PMID:4552504; null, homozygous diploid, systematic mutation set PMID:12432101; null, homozygous diploid, systematic mutation set PMID:14752166
- LSC1: null, homozygous diploid, systematic mutation set PMID:12432101
- MRPL28 (mitochondrial 54S ribosomal protein mL40 MRPL28): null, homozygous diploid, systematic mutation set PMID:14752166
- SMN1: null, homozygous diploid, systematic mutation set PMID:14752166
- SEH1: null, homozygous diploid, systematic mutation set, Visual inspection by light microscopy; Wild-type amount of dityrosine and wild-type DL:LL dityrosine PMID:11921089
- NUD1: conditional, classical genetics, elevated temperature (34°C) PMID:16888627
- RIM4: reduction of function, classical genetics, mild sporulation defect with efficiency of 35% compared to 70% for wt diploids; large proportion of  PMID:10806425; unspecified, homozygous diploid PMID:8417990; null, homozygous diploid, systematic mutation set PMID:12432101; 1 more
- IRC19: null, classical genetics PMID:12432101; null, homozygous diploid, systematic mutation set PMID:12432101
- FIS1: null, homozygous diploid, systematic mutation set PMID:14752166
- VPS28: null, homozygous diploid, systematic mutation set PMID:12432101
- CLN3: unspecified, heterozygous diploid, sporulation efficiency approximately 15% relative to wt PMID:7021310
- COX20 (Cox20p): null, homozygous diploid, systematic mutation set PMID:14752166
- TUL1: null, homozygous diploid, systematic mutation set PMID:14752166
- CLN1 (cyclin CLN1): null, homozygous diploid, 3 hour delay followed by a 25% reduction in sporulation efficiency PMID:10611226
- CIN8: null, classical genetics, sporulation media PMID:31964755
- PET112: null, homozygous diploid, systematic mutation set PMID:12432101; null, homozygous diploid, systematic mutation set PMID:14752166
- CTR1: null, homozygous diploid, systematic mutation set PMID:12432101
- IME1 (transcription factor IME1): null, homozygous diploid, systematic mutation set PMID:12432101; null, homozygous diploid, systematic mutation set PMID:14752166
- LIF1: null, homozygous diploid PMID:9670033
- EXP1: null, homozygous diploid, systematic mutation set, Visual inspection by light microscopy; Wild-type amount of dityrosine and wild-type DL:LL dityrosine PMID:11921089
- SNF7: null, homozygous diploid, percent of cells forming 4-spored asci; less than 1% PMID:1752413; null, homozygous diploid, systematic mutation set PMID:12432101
- CYT1: null, homozygous diploid, systematic mutation set PMID:12432101; null, homozygous diploid, systematic mutation set PMID:14752166
- CDA2: null, homozygous diploid, systematic mutation set PMID:12432101
- YAP1: null, homozygous diploid, systematic mutation set PMID:14752166
- SGF11: null, homozygous diploid, systematic mutation set PMID:12432101
- GDA1: null, homozygous diploid, significant decrease PMID:26152596
- FMP45: null, classical genetics, 20% reduction relative to wild type PMID:11784867
- GEP5: null, homozygous diploid, systematic mutation set PMID:14752166
- PRB1 (proteinase B): null, homozygous diploid, systematic mutation set PMID:12432101; null, homozygous diploid, systematic mutation set PMID:14752166
- RIM11 (serine/threonine protein kinase RIM11): unspecified, homozygous diploid PMID:8417990; null, homozygous diploid, systematic mutation set PMID:12432101
- POG1: null, homozygous diploid, systematic mutation set PMID:14752166
- VPS24: null, homozygous diploid, systematic mutation set PMID:12432101
- YPL205C: null, homozygous diploid, systematic mutation set PMID:12432101; null, homozygous diploid, systematic mutation set PMID:14752166
- APL3: null, homozygous diploid, systematic mutation set PMID:14752166
- PKH2: null, homozygous diploid, systematic mutation set PMID:12432101
- SMA1: null, homozygous diploid, systematic mutation set PMID:12432101
- SSP2: null, homozygous diploid, systematic mutation set PMID:12432101; null, homozygous diploid, systematic mutation set PMID:14752166
- NUP170 (Nup170p): null, homozygous diploid, systematic mutation set PMID:12432101
- SPR3: null, homozygous diploid, systematic mutation set PMID:12432101
- ATG21: null, homozygous diploid, 65% of wild type PMID:11852075
- STO1: null, homozygous diploid, systematic mutation set PMID:12432101
- HAC1 (transcription factor HAC1): null, homozygous diploid, sporulation efficiency reduced; 10-20% of precursor cells sporulate compared to ~90% of wt cells; re PMID:42622602
- EPS1: null, homozygous diploid, systematic mutation set PMID:14752166
- RSF1: null, homozygous diploid, systematic mutation set PMID:12432101
- VAM7: null, homozygous diploid, systematic mutation set PMID:12432101
- ATP11: null, homozygous diploid, systematic mutation set PMID:12432101
- NDT80: null, homozygous diploid, systematic mutation set PMID:12432101
- YIM2: null, homozygous diploid, systematic mutation set PMID:12432101
- UBC8: null, homozygous diploid, systematic mutation set PMID:12432101
- MTC6: null, homozygous diploid, systematic mutation set PMID:14752166
- SHS1: null, homozygous diploid, systematic mutation set, Visual inspection by light microscopy; Wild-type amount of dityrosine and wild-type DL:LL dityrosine PMID:11921089
- SNX4: null, homozygous diploid, systematic mutation set PMID:12432101
- VPS25: null, homozygous diploid, systematic mutation set PMID:12432101
- ARP2: conditional, homozygous diploid, elevated temperature (35°C), almost no spores formed at the restrictive temperature PMID:17118118
- YMR158W-B: null, homozygous diploid, systematic mutation set PMID:14752166
- MET1: null, homozygous diploid, systematic mutation set PMID:14752166
- MAD3: null, homozygous diploid, systematic mutation set PMID:14752166
- MUM2: null, homozygous diploid, systematic mutation set PMID:12432101; null, homozygous diploid, systematic mutation set PMID:14752166
- BLI1 (Bli1p): null, homozygous diploid, systematic mutation set PMID:14752166
- MCK1: null, homozygous diploid, significant reduction in sporulation levels; after 5 days, >50% of the culture had not sporulated an PMID:2010083
- TRS85 (Trs85p): null, homozygous diploid, systematic mutation set PMID:12432101
- SWD3 (Swd3p): null, homozygous diploid, systematic mutation set PMID:12432101
- VPS20: null, homozygous diploid, systematic mutation set PMID:12432101
- MUS81: null, homozygous diploid, systematic mutation set PMID:14752166
- YBR099C: null, homozygous diploid, systematic mutation set PMID:14752166
- EMI1: null, homozygous diploid, systematic mutation set PMID:12432101
